Organism: Homo sapiens
Source: Harmonizome dataset HuGE Navigator Gene-Phenotype Associations
Set type: phenotype
Association: gene-phenotype associations by automated GWAS curation
Measurement: genetic association by text-mining

Genes (22):
ADA, AICDA, AR, BTK, CD40LG, DCLRE1C, IFNG, IFNGR1, IL10, IL1RN, IL2RG, IL7R, JAK3, LIG4, PTPRC, RAG1, RAG2, SH2D1A, TNF, UNG, WAS, XIAP

Set: Severe Combined Immunodeficiency
A combined T cell and B cell immunodeficiency that is caused by a defect in several genes encoding for B and T lymphocytes resulting in individuals with non-functional immune systems. (Human Disease Ontology, DOID_627)
